microRNA set: CTD-2314B22.2
Species: Homo sapiens
Database: miEAA, NPInter precursor

microRNAs (1):
hsa-mir-150
